# Phelan-McDermid syndrome

Organism: Homo sapiens
Source: Alliance of Genome Resources disease annotations
Evidence codes: IAGP association of genotype and phenotype; IEA electronic annotation

A chromosomal deletion syndrome that has material basis in a deletion, translocation, ring chromosome formation or other structural change of the terminal end of chromosome 22 in the 22q13 region or a disease-causing mutation of the SHANK3 gene and that is characterized by neonatal hypotonia, absent to severely delayed speech, global developmental delay, and minor dysmorphic facial features. Most cases of 22q13.3 deletion syndrome are not inherited with 20% of cases (autosomal dominant) inherited from a parent. The deletion occurs most often as a random event during the formation of reproductive cells (eggs or sperm) or in early fetal development.

Associated genes (2):
- TCF20 (transcription factor 20): implicated via orthology, IEA based on Tcf20 (Mmu)
- SHANK3 (SH3 and multiple ankyrin repeat domains 3): implicated via orthology, IEA based on Shank3 (Mmu), Shank3 (Rno) | implicated, IAGP

Identifier: DOID:0080354
Synonyms: 22q13.3 deletion syndrome; 22q13 deletion syndrome; chromosome 22q13.3 deletion syndrome; monosomy 22q13; monosomy 22q13 syndrome; PHMDS
Parent terms: is a chromosomal deletion syndrome
